Proliferative vitreoretinopathy
Homo sapiens, Enrichr library Jensen DISEASES

Set type: genes associated with a disease
Resource: http://diseases.jensenlab.org/

Genes (14):
CCN2, EMP2, FGF2, IGFBP6, PDGFA, PDGFB, PRKCZ, RLBP1, SMAD2, TGFB1, TGFB2, TTC36, VTN, ZNF670
